Cell type: Cancer stem cell, Undefined, Lung Adenocarcinoma
Species: Homo sapiens
Database: CellMarker 2.0
Papers: Variant CD44 expression is enriching for a cell population with cancer stem cell-like characteristics in human lung adenocarcinoma. Journal of Cancer 2017 (PMID 28819374)
Tissue: Undefined
Condition: Lung Adenocarcinoma

Marker genes (2):
- ALDH: experiment (PMID 28819374)
- CD44v: experiment (PMID 28819374)
